GO term: reproductive structure development
Species: Mus musculus
Database: Gene Ontology annotations
Description: The reproductive developmental process whose specific outcome is the progression of somatic structures that will be used in the process of creating new individuals from one or more parents, from their formation to the mature structures.
Identifier: GO:0048608
Parent terms: is a developmental process involved in reproduction; is a anatomical structure development; part of reproductive system development
Child terms with annotated genes: gonad development (276); prostate gland development (50); genitalia development (52); uterus development (31); oviduct development (7); cervix development (2); seminal vesicle development (2); seminiferous tubule development (29)
Aspect: biological process
Further genes annotated only to more specific terms: 345
Evidence codes: IEA electronic annotation; IMP mutant phenotype

Genes annotated directly (12):
- Ahr (aryl-hydrocarbon receptor): acts upstream of or within, IMP (results in development of seminal vesicle) PMID:12151645
- Ar (androgen receptor): acts upstream of or within, IMP (results in development of seminal vesicle) PMID:17317769; IMP (results in development of epididymis) PMID:17317769
- Dicer1 (dicer 1, ribonuclease type III): acts upstream of or within, IMP PMID:22701646
- Dlg1 (discs large MAGUK scaffold protein 1): acts upstream of or within, IMP (results in development of nephric duct of male, mesonephric portion) PMID:17435047; IMP (results in development of paramesonephric duct) PMID:17435047
- Fgfr2 (fibroblast growth factor receptor 2): acts upstream of or within, IMP (results in development of seminal vesicle) PMID:12666202
- Fkbp4 (FK506 binding protein 4): acts upstream of or within, IMP (results in development of penis) PMID:17142810; IMP (results in development of seminal vesicle) PMID:17142810
- Gdf7 (growth differentiation factor 7): acts upstream of or within, IMP (results in development of epithelium of seminal vesicle) PMID:11356021
- Hnf1a (HNF1 homeobox A): acts upstream of or within, IMP PMID:9566924
- Notch1 (notch 1): involved in, IEA
- Rarg (retinoic acid receptor, gamma): acts upstream of or within, IMP (results in development of epithelium of seminal vesicle) PMID:8388780
- Slc22a5 (solute carrier family 22 (organic cation transporter), member 5): acts upstream of or within, IMP (results in development of epididymis) PMID:10100867
- Tcf21 (transcription factor 21): acts upstream of or within, IMP PMID:10572052
